Organism: Homo sapiens
Source: Harmonizome dataset HMDB Metabolites of Enzymes
Set type: metabolite
Association: protein-metabolite associations by manual literature curation
Measurement: association by literature curation

Genes (34):
PNLIPRP2, CD36, MTTP, PLB1, APOB, LIPG, CES1, PNPLA3, PNLIPRP1, DGAT2, APOA4, MOGAT2, CETP, SLC27A1, P4HB, MGLL, LIPF, APOA1, CPT1A, APOC3, PNPLA4, APOA5, LIPA, CEL, MOGAT1,
MOGAT3, LPL, LIPE, CPT1B, CPT2, APOE, DGAT1, LIPC, PNLIP

Gene list: TG(20:4(5Z,8Z,11Z,14Z)/18:4(6Z,9Z,12Z,15Z)/20:4(8Z,11Z,14Z,17Z))
Link: http://www.hmdb.ca/metabolites/HMDB54282
